cardiac conduction system development
Homo sapiens, miEAA, miRPathDB GO Biological process mature

microRNAs (2):
hsa-miR-1179, hsa-miR-124-3p
